positive regulation of protein transport (GO:0051222)
Drosophila melanogaster, FlyEnrichr library GO Biological Process 2018

Set type: genes annotated to a Gene Ontology biological process

Genes (10):
Crag Hip14 Klp61F Mgtor Rab11 ru tsr Ttd14 upd1 wls
